# Refractory Thyroid Gland Carcinoma

Organism: Homo sapiens
Source: DisGeNET, all sources
Class: Neoplastic Process

Score below 0.1, mostly text-mined (10):
SLC5A5, BRAF, ERBB2, GDF1, RNH1, TG, VCP, PPP1R13L, CD274, SHC3

UMLS: C4684942
